Mathematical Ability
Homo sapiens, Harmonizome dataset DisGeNET Gene-Phenotype Associations

Link: https://www.disgenet.org/browser/0/1/0/C0596887
Set type: phenotype
Association: gene-phenotype associations curated from genetic association studies
Measurement: genetic association by data aggregation from genome-wide association and other genetic association studies

Genes (731):
SGMS1 ZCCHC14 GPM6A CILP2 CAMK1D TGFBRAP1 CACNB1 DNAL4 CDH22 PTPRT PAM ZNF521 RABGAP1 NPEPPS LIN52 SLC7A13 POLR3B CPD RNASEH2A BACE2 GRIK2 RARS2 KHDRBS2 ATP13A4 SALL1
GABRB1 CADPS GANAB MACROD2 B3GLCT TET2 LCORL FAM167A CALU GTF2I CDC14B LRRC4C GIPC2 OPRL1 STK32B EFNA5 WNK2 GALNT13 KIAA1217 TMED5 ZBTB45 CCDC134 GSDME TRPS1 LINGO1
FAM120A DCLK1 GABRB3 SLC35F4 HAT1 OASL AKAP6 STXBP1 SHISA9 PRKAG1 SYT1 FOXN3 MAD1L1 CYP21A2 SYNRG DYNLL1 LY75 MEF2C GRIA4 EIF4B NEDD4L FBRSL1 CNTN4 ZAP70 ESRP2
UTRN PRKCA ETV1 KIAA0408 RBFOX1 BSN BAIAP2 MON1A EDEM3 MADD DEPDC5 MAP3K20 MDGA2 KDM4A DNAH11 CNTNAP5 POU6F2 THSD7A ELOVL7 IGSF9B SPOCK1 SPAG16 LRRIQ3 XPO4 STX1B
ATP1B2 ZNF318 LPXN KLHL29 RNF115 PHF2 MYO18A CELF2 ANXA9 MCTP1 SCGN PARD3 CTNNA3 LONRF2 DIS3L KNTC1 KCNB1 DLG2 FOXP4 SGCZ ZFPM2 CCDC47 STK24 ARHGAP15 BRSK2
LRFN2 USP3 ADGRB1 TMEM192 GRM8 CACNA1D LY6H ATF7IP FAF1 MSH5 SUMF1 PHACTR1 NDUFAF2 ZNF536 CHD2 UIMC1 PFKFB2 CDH8 DPYD DAB1 MAP4 NYAP2 EIF4E PRKN MAP2K1
PPOX PRKG1 TMEM245 CACNA2D3 LDB1 AP2A1 C8orf74 NEBL PTPRN2 WWP2 TSPAN13 RELN EPN2 ERBB4 DPYSL4 GOLGA3 EXD3 BDNF ZSWIM6 SH3RF3 TNXB MFHAS1 GALNT16 CCDC85A BMP2K
GABRA4 SPRED2 PPP2R2D PRSS53 GLI3 SATB2 BNIP3L RAP1A RBM23 PRRC2C SYNDIG1L BRD3 ZNF646 CNTNAP2 GABRG3 HSDL1 PPP4R1 RANBP17 TMEM127 SND1 PDE1C MEIKIN MDGA1 KIF20B DGKB
DLG1 CADM3 GCH1 ADARB1 INKA2 TBC1D7 DIAPH1 GON4L PTPRD BRINP3 MSI2 FOXP1 LHFPL3 XRCC6 TMEM267 EYA2 PSMD2 SLC43A1 GRIN2D SHKBP1 ZNF423 MED15 NCAM1 NFIC VAC14
CORO7-PAM16 HABP4 FAM78B PHF20L1 YOD1 DIAPH3 USP40 SNX29 ASIC2 POLR1D PLCL1 TNRC6A AHCYL1 MRTFA INPP5D GPR26 FAM120AOS KIAA0825 ELAVL2 CDH2 TMEM182 ECE1 KIF1A MMP17 HHLA2
TBL1XR1 NUFIP2 CALN1 PDE4B AUTS2 SLC33A1 SIK2 DPP10 FGF12 PDIA6 ZNF385D PLCB1 SORBS2 GBF1 SPPL3 PLXNA4 TOP1 MAST4 ENO4 BIRC6 MYO18B TGM5 DPP4 EEF1AKMT1 ATXN1
SHTN1 PIGL CACNA2D4 MPPED1 FCHO1 INAVA HS6ST3 ESYT3 GOLIM4 SLC25A17 ZMYND10 LMX1A FLOT2 ZNF276 DDN USP4 ZNF609 NIPSNAP1 LARGE1 RGS6 ASB4 CDH4 NFIB CACNA1H RERGL
BCL11A MKNK2 MAPKAP1 INTS2 TBCE NRXN3 MYO16 FOXO3 DRD2 KCNT1 AVL9 CREB3L1 SAMD12 TLE4 ERI1 NEURL1B SLC12A4 TENM4 SALL3 ZNF804A GRM3 DGCR8 SPMIP2 GP1BA ZFP57
BCL11B FBXL5 SMCHD1 PACS1 PSEN1 OR9Q1 PFAS THSD7B SPECC1 PAK5 MFAP3L TCF7L2 EFCAB6 SLC25A12 PLXNB2 MCM9 MBNL2 LMO3 PCCA SCML4 RGS17 WASHC4 VWC2L CACNA1I CABCOCO1
H2BC5 PTCHD4 NCAM2 TMTC4 NUP210 AKTIP PSENEN IL34 CSGALNACT1 CNOT4 CACNA2D2 METAP1D DENND4A JADE1 NPY1R BRD8 GPR19 VPS54 GRIN2B APBA1 DBNDD1 ASXL3 GIGYF2 KPNA2 PRR7
ADGRB2 SNX8 LMF1 RPS26 CBX5 RGS7BP MNT MRC2 SORCS3 KCNN2 CRTC1 CNGB3 AP2B1 B4GALT1 AMIGO1 KPNA1 ACSL5 DTNA JMJD1C TMEM63C ZFTRAF1 PALM NTRK2 KCNIP4 NPLOC4
OR5B17 WAPL TMEM163 ANKRD23 NEGR1 TCF25 NBEA POM121L2 MAN2A1 PHACTR3 SLC39A8 ROBO1 NBAS KLC1 LRRC7 CORO7 SELENOF CACNG7 KCNG3 CCSER1 LRRC8C EFCAB13 DERA STK31 KCNH3
ZDHHC18 PCYOX1 KIFC2 TMEM200C KDM4B NRXN1 CHRNE SLC16A12 OPA1 SCMH1 NIM1K CNTNAP4 DPH6 TFAP2B PCDH9 CPNE4 SH2B1 TRAF3 DZIP1L ZSCAN30 RAPGEF4 KCNC4 ADCY5 SETD2 ZBTB38
DCC TLK1 PTCH1 KLF16 KCNH1 NOL4L MYO19 CNNM3 SCAMP1 PKP4 PFKM CYP2D7 JMJD6 FPGT-TNNI3K PDS5A ACTB GATAD2B NTM MFAP3 LRRN2 TCF4 SNX7 RREB1 ASH1L AGO2
ITGA9 CAMK4 UNC5D TMX2 PHF5A PFKFB4 LINC02210-CRHR1 AK8 ZNF668 COLEC10 OSBPL3 GRIN3A PPP2R2B GSTO1 PPFIA2 KCNJ4 MYBPHL ZBTB4 CACNA1C CDK2AP1 SRGAP3 ESRRG PHF21A SLC4A1 ARAP1
KLHL32 MED27 EXOC4 LUZP2 RTN4 MEX3C CNTN2 TSNARE1 BCHE PPIP5K1 UNC79 ARID4A MTRFR FOXP2 NR1D2 NDST4 MPHOSPH9 AP3B2 CAMTA1 COQ8A NGEF POR CACNA1E PRKAG2 PTPRK
GPC5 ERBB2 DCAF1 EPHA7 FNIP1 CDH13 KLF9 SOX5 WWOX MYT1 CDH7 HTT SH3GL1 GRID2 TRIOBP ANGEL2 CRHR1 PIK3C2G REV1 WDR64 PCBP3 MTMR3 SUPT16H FBXL16 ERBB3
NALF1 STK38L PLCL2 BTN3A2 FBXW12 BBX ALMS1 PDE4D ARB2A STMND1 PFDN1 C2 SLC24A2 SRGAP1 ZC3H7B PCIF1 PEX13 DOCK3 IP6K1 TTC39A VWA8 CADPS2 PTK2 TLK2 PARN
FHIP1A PANK1 ARIH2 PRKCB TSHZ3 WDPCP DENND1A HTR1B SDK1 OSBP2 GLCCI1 NUP210L TBR1 POU3F2 HOOK2 ST6GAL2 EGR3 ITGB7 LRP1B ZFHX3 EYS UBXN2A MAML3 AKT3 STOX2
SHANK3 EXT1 RERE KNL1 SDCCAG8 ATG10 FAM53B VSNL1 BRINP1 SCN2A FAM180A ZNF462 DMC1 RBFOX2 NME9 TMEM177 SCLY HIP1 RP1L1 GRIK4 MAGI1 NFIA TBC1D9B PPP1R9A PURG
MSRA APBB2 ROBO2 KCNJ6 FIGN AGAP2 SREBF2 MICB PLXDC2 TMEM120B FAM162A RAPGEF6 FARP1 BTN2A2 KAT2B ALCAM TENM2 PDIA3 MAPRE3 OVOL1 PHIP UBR5 CUX1 GJA10 RAPGEFL1
GLIS3 RORA PGAP3 MAST1 VRK2 USP28 TNNI3K FBXL17 SEMA6D MYBPC3 SLC39A12 SUN2 SLC4A10 TTLL11 STUM CRTAC1 ANAPC4 MED1 FBXL18 UBE2E1 TNRC6C SIPA1L3 RABGAP1L KBTBD2 CHADL
ARVCF SFSWAP SCN1A CEP57 C14orf39 AGAP1 ZC3H7A ELP1 LY75-CD302 OLFM1 H2AC6 OPCML SLC12A5 MAML2 PCGF3 CDH9 SLC24A3 TTC29 MYO3B GRID1 CSMD1 CNTN5 ABCC10 PDK2 TEAD1
ASTN1 PINX1 TYW1B MITF AVIL MAP3K14 VWA5B2 CYSTM1 DUSP6 EPHA5 CUL3 NOVA1 KDM4C DENND5B ISCA1 SPPL2B OTX2 ABITRAM DYSF DNAJA4 DNAJB12 FOXO6 IRF2BP2 ADCY2 AFF3
MGST1 ZZEF1 NRXN2 CADM2 GGNBP2 CYRIB
